# postsynaptic membrane

Organism: Homo sapiens
Source: SynGO

Annotated genes (7):
- CTNNB1 (catenin beta 1): PMID 8909549 (intacttissue, em, antibody)
- DBN1 (drebrin 1): PMID 15700273 (intacttissue, em, antibody); PMID 17559090 (intacttissue, em, antibody)
- HIP1 (huntingtin interacting protein 1): PMID 16320245 (intacttissue, em, antibody)
- NRGN (neurogranin): PMID 19713936 (intacttissue, em, antibody)
- NTRK2 (neurotrophic receptor tyrosine kinase 2): PMID 10679783 (intacttissue, em, antibody)
- RGS7 (regulator of G protein signaling 7): PMID 27965545 (intacttissue, em, antibody)
- SNAP91 (synaptosome associated protein 91): PMID 15558718 (intacttissue, em, antibody)

GO term: GO:0045211
